Disease: Foot Ulcer
Species: Homo sapiens
Database: Rat Genome Database disease ontology annotations
Description: Lesion on the surface of the skin of the foot, usually accompanied by inflammation. The lesion may become infected or necrotic and is frequently associated with diabetes or leprosy.
Identifier: DOID:9009049
Synonyms: Foot Ulcers; Plantar Ulcer; Plantar Ulcers
Parent terms: is a Leg Ulcer; is a Foot Diseases
Child terms with annotated genes: Diabetic Foot (18)
Evidence codes: IEP expression pattern

Genes annotated directly (1):
- CXCL10 (C-X-C motif chemokine ligand 10): IEP PMID:19509015

Further genes annotated to more specific terms (18):
ADIPOQ, AGER, CRP, GJA1, H19, HIF1A, HSPA1B, IGF1, IL15, ITGAM, MBL2, MIR17, MIR210, MMP9, NOTCH1, PLAT, PTX3, TLR4
